Organism: Homo sapiens
Source: miEAA, Cellular miRNAome Highly expressed mature

microRNAs (11):
- hsa-let-7a-5p
- hsa-let-7f-5p
- hsa-miR-100-5p
- hsa-miR-10b-5p
- hsa-miR-125b-5p
- hsa-miR-127-3p
- hsa-miR-143-3p
- hsa-miR-21-5p
- hsa-miR-22-3p
- hsa-miR-221-3p
- hsa-miR-27a-3p

microRNA set: Highly expressed in Chondroblast
